GO term: N-terminal protein amino acid acetylation
Species: Saccharomyces cerevisiae S288C
Database: Gene Ontology annotations
Description: The acetylation of the N-terminal amino acid of proteins.
Identifier: GO:0006474
Parent terms: is a protein acetylation; is a N-terminal protein amino acid modification; is a protein maturation
Child terms with annotated genes: N-terminal peptidyl-methionine acetylation (3)
Aspect: biological process
Evidence codes: IDA direct assay; IMP mutant phenotype

Genes annotated directly (6):
- NAT5 (peptide alpha-N-acetyltransferase subunit NAT5): involved in, IMP PMID:25886145
- ARD1 (peptide alpha-N-acetyltransferase complex A subunit ARD1): involved in, IDA PMID:2551674; IMP PMID:2551674
- MAK31 (Mak31p): involved in, IMP PMID:11274203
- MAK3 (peptide alpha-N-acetyltransferase MAK3): involved in, IMP PMID:11274203
- NAT1 (peptide alpha-N-acetyltransferase complex A subunit NAT1): involved in, IDA PMID:2551674; IMP PMID:2551674
- MAK10 (Mak10p): involved in, IMP PMID:11274203

Further genes annotated to more specific terms (3):
NAT2, NAT3, MDM20
